Organism: Homo sapiens
Source: Rat Genome Database disease ontology annotations
Evidence codes: IAGP association of genotype and phenotype

Genes annotated directly (1):
- GABBR2 (gamma-aminobutyric acid type B receptor subunit 2): IAGP from ClinVar; IAGP from OMIM; IAGP from ClinVar PMID:25741868

Disease: Neurodevelopmental Disorder with Poor Language and Loss of Hand Skills
An autosomal dominant disorder characterized by developmental stagnation or regression apparent in the first years of life and manifest as loss of purposeful hand movements, loss of language, and intellectual disability. (OMIM)
Identifier: DOID:9009154
Synonyms: NDPLHS
Parent terms: is a syndromic intellectual disability; is a syndrome
